# Angiotensin II-stimulated signaling through G-proteins and beta-arrestin

Organism: Homo sapiens
Source: Enrichr library BioPlanet 2019
Set type: genes taking part in a curated pathway
Resource: https://tripod.nih.gov/bioplanet/

Genes (64):
- PLCD1 (phospholipase C delta 1)
- PRKCQ (protein kinase C theta)
- RHOA (ras homolog family member A)
- MAPK15 (mitogen-activated protein kinase 15)
- AGTR1 (angiotensin II receptor type 1)
- MAP2K5 (mitogen-activated protein kinase kinase 5)
- PLCD3 (phospholipase C delta 3)
- MAPK11 (mitogen-activated protein kinase 11)
- MAPK14 (mitogen-activated protein kinase 14)
- MAPK8 (mitogen-activated protein kinase 8)
- MAPK1 (mitogen-activated protein kinase 1)
- MAPK12 (mitogen-activated protein kinase 12)
- PRKCZ (protein kinase C zeta)
- PRKCE (protein kinase C epsilon)
- PLCD4 (phospholipase C delta 4)
- MAPK4 (mitogen-activated protein kinase 4)
- PLCL1 (phospholipase C like 1 (inactive))
- ARRB1 (arrestin beta 1)
- PLCG2 (phospholipase C gamma 2)
- MAP2K1 (mitogen-activated protein kinase kinase 1)
- GRK2 (G protein-coupled receptor kinase 2)
- ARRB2 (arrestin beta 2)
- ITPR1 (inositol 1,4,5-trisphosphate receptor type 1)
- ITPR3 (inositol 1,4,5-trisphosphate receptor type 3)
- PLCB1 (phospholipase C beta 1)
- PRKCI (protein kinase C iota)
- MAP3K5 (mitogen-activated protein kinase kinase kinase 5)
- PLCG1 (phospholipase C gamma 1)
- MAPK10 (mitogen-activated protein kinase 10)
- MAP2K6 (mitogen-activated protein kinase kinase 6)
- MAP3K4 (mitogen-activated protein kinase kinase kinase 4)
- ELK1 (ETS transcription factor ELK1)
- MAP3K3 (mitogen-activated protein kinase kinase kinase 3)
- MAP2K2 (mitogen-activated protein kinase kinase 2)
- PRKCB (protein kinase C beta)
- EGR1 (early growth response 1)
- MAPK9 (mitogen-activated protein kinase 9)
- PRKCH (protein kinase C eta)
- GRK6 (G protein-coupled receptor kinase 6)
- MAPK3 (mitogen-activated protein kinase 3)
- PLCH1 (phospholipase C eta 1)
- PLCZ1 (phospholipase C zeta 1)
- PLCE1 (phospholipase C epsilon 1)
- PRKCA (protein kinase C alpha)
- MAPK7 (mitogen-activated protein kinase 7)
- PLCB2 (phospholipase C beta 2)
- MAPK13 (mitogen-activated protein kinase 13)
- GNAQ (G protein subunit alpha q)
- ORAI1 (ORAI calcium release-activated calcium modulator 1)
- PRKCD (protein kinase C delta)
- PLCH2 (phospholipase C eta 2)
- PLCB3 (phospholipase C beta 3)
- ITPR2 (inositol 1,4,5-trisphosphate receptor type 2)
- MAP3K2 (mitogen-activated protein kinase kinase kinase 2)
- MAP2K4 (mitogen-activated protein kinase kinase 4)
- PLCL2 (phospholipase C like 2)
- GRK3 (G protein-coupled receptor kinase 3)
- RAF1 (Raf-1 proto-oncogene, serine/threonine kinase)
- MAPK6 (mitogen-activated protein kinase 6)
- PLCB4 (phospholipase C beta 4)
- GRK5 (G protein-coupled receptor kinase 5)
- MAP3K1 (mitogen-activated protein kinase kinase kinase 1)
- PRKCG (protein kinase C gamma)
- MAP2K3 (mitogen-activated protein kinase kinase 3)
